store-operated calcium entry
Gallus gallus, Gene Ontology annotations

A calcium ion entry mechanism in the plasma membrane activated by the depletion of calcium ion from the internal calcium ion store in the endoplasmic reticulum.

Identifier: GO:0002115
Synonyms: capacitative calcium entry; SOCE; store-operated calcium import
Parent terms: is a calcium ion transport
Aspect: biological process
Evidence codes: IBA biological aspect of ancestor; IEA electronic annotation; ISS sequence or structural similarity

Genes annotated directly (4):
- STIM2 (stromal interaction molecule 2): involved in, IBA
- ORAI1 (ORAI calcium release-activated calcium modulator 1): involved in, IBA; IEA; ISS
- ORAI2 (ORAI calcium release-activated calcium modulator 2): involved in, IBA; IEA
- STIM1 (stromal interaction molecule 1): involved in, IBA
